protein localization to Golgi apparatus (GO:0034067)
Homo sapiens, miEAA, GO Annotations indirect mature

microRNAs (248):
hsa-miR-6737-5p, hsa-miR-19a-3p, hsa-miR-3133, hsa-miR-8085, hsa-miR-218-5p, hsa-miR-3689a-3p, hsa-miR-6835-3p, hsa-miR-548ag, hsa-miR-6786-3p, hsa-miR-186-5p, hsa-miR-124-3p, hsa-miR-193b-3p, hsa-miR-3170, hsa-miR-3160-3p, hsa-miR-6785-5p, hsa-miR-5002-5p, hsa-miR-548bb-3p, hsa-miR-375-3p, hsa-miR-329-3p, hsa-miR-6799-5p, hsa-miR-455-3p, hsa-miR-20b-5p, hsa-miR-4324, hsa-miR-519c-3p, hsa-miR-5700,
hsa-miR-4770, hsa-miR-6804-3p, hsa-miR-4275, hsa-miR-5192, hsa-miR-4279, hsa-miR-148b-3p, hsa-miR-195-3p, hsa-miR-4762-3p, hsa-miR-142-3p, hsa-miR-5572, hsa-miR-6779-5p, hsa-miR-6878-5p, hsa-miR-490-3p, hsa-miR-215-3p, hsa-miR-3652, hsa-miR-6883-5p, hsa-miR-6731-5p, hsa-miR-505-3p, hsa-miR-3192-3p, hsa-miR-381-3p, hsa-miR-6088, hsa-miR-6879-3p, hsa-miR-887-5p, hsa-miR-26b-5p, hsa-miR-3140-5p,
hsa-miR-93-5p, hsa-miR-6786-5p, hsa-miR-4252, hsa-miR-766-3p, hsa-miR-19b-3p, hsa-miR-5690, hsa-miR-3657, hsa-miR-216a-5p, hsa-miR-1248, hsa-miR-191-5p, hsa-miR-6504-3p, hsa-miR-548a-3p, hsa-miR-4537, hsa-miR-548ac, hsa-miR-6734-3p, hsa-miR-4268, hsa-miR-200a-3p, hsa-miR-920, hsa-miR-628-5p, hsa-miR-3192-5p, hsa-miR-6124, hsa-miR-335-5p, hsa-miR-96-5p, hsa-miR-548c-3p, hsa-miR-4699-5p,
hsa-miR-6868-3p, hsa-miR-30c-2-3p, hsa-miR-183-5p, hsa-miR-141-3p, hsa-miR-29a-5p, hsa-miR-1-3p, hsa-miR-8485, hsa-miR-1289, hsa-miR-6765-5p, hsa-miR-485-3p, hsa-miR-2276-5p, hsa-miR-3129-3p, hsa-miR-301a-3p, hsa-miR-127-5p, hsa-miR-7106-5p, hsa-miR-4433b-3p, hsa-miR-500a-3p, hsa-miR-548an, hsa-miR-548ai, hsa-miR-101-3p, hsa-miR-212-5p, hsa-miR-769-5p, hsa-miR-519d-3p, hsa-let-7b-5p, hsa-miR-1307-3p,
hsa-miR-3689c, hsa-miR-382-5p, hsa-miR-324-5p, hsa-miR-512-5p, hsa-miR-4438, hsa-miR-20a-5p, hsa-miR-6780a-5p, hsa-miR-16-5p, hsa-miR-4668-5p, hsa-miR-1271-5p, hsa-miR-7151-3p, hsa-miR-6516-5p, hsa-miR-17-3p, hsa-miR-582-5p, hsa-miR-5011-5p, hsa-miR-130b-3p, hsa-miR-30b-3p, hsa-miR-362-3p, hsa-miR-3622b-3p, hsa-miR-593-5p, hsa-miR-6819-5p, hsa-miR-3162-3p, hsa-miR-6765-3p, hsa-miR-144-3p, hsa-miR-17-5p,
hsa-miR-4638-5p, hsa-miR-5698, hsa-miR-548z, hsa-miR-504-3p, hsa-miR-25-5p, hsa-miR-548f-3p, hsa-miR-511-3p, hsa-miR-4786-5p, hsa-miR-488-3p, hsa-miR-7851-3p, hsa-miR-5591-5p, hsa-miR-1324, hsa-miR-485-5p, hsa-miR-576-5p, hsa-miR-3148, hsa-miR-3689b-3p, hsa-miR-193b-5p, hsa-miR-342-5p, hsa-miR-4422, hsa-miR-519b-3p, hsa-miR-939-5p, hsa-miR-633, hsa-miR-548aa, hsa-miR-548ba, hsa-miR-149-3p,
hsa-miR-1273h-5p, hsa-miR-143-3p, hsa-miR-9-3p, hsa-miR-6773-3p, hsa-miR-377-5p, hsa-miR-507, hsa-miR-6741-3p, hsa-miR-6772-3p, hsa-miR-3614-5p, hsa-miR-500b-3p, hsa-miR-6500-3p, hsa-miR-4260, hsa-miR-3920, hsa-miR-557, hsa-miR-548d-3p, hsa-miR-4700-3p, hsa-miR-450a-2-3p, hsa-miR-122-5p, hsa-miR-548h-3p, hsa-miR-615-3p, hsa-miR-6499-3p, hsa-miR-155-5p, hsa-miR-106b-5p, hsa-let-7f-5p, hsa-miR-194-5p,
hsa-miR-6125, hsa-miR-3622a-3p, hsa-miR-1233-5p, hsa-miR-128-3p, hsa-let-7a-5p, hsa-miR-2114-5p, hsa-miR-658, hsa-miR-4300, hsa-miR-92b-3p, hsa-miR-6812-5p, hsa-miR-5582-3p, hsa-miR-1301-3p, hsa-miR-4448, hsa-miR-3189-3p, hsa-miR-377-3p, hsa-miR-590-3p, hsa-miR-744-5p, hsa-miR-548ar-3p, hsa-miR-6757-3p, hsa-miR-106a-5p, hsa-miR-6086, hsa-miR-4728-5p, hsa-miR-6090, hsa-miR-6778-5p, hsa-miR-5197-3p,
hsa-miR-3117-5p, hsa-miR-1277-5p, hsa-miR-32-5p, hsa-miR-21-5p, hsa-miR-3135b, hsa-miR-548t-3p, hsa-miR-4669, hsa-miR-6807-5p, hsa-miR-1229-3p, hsa-miR-526b-3p, hsa-miR-6726-5p, hsa-miR-24-3p, hsa-miR-6827-5p, hsa-miR-30c-1-3p, hsa-miR-6788-5p, hsa-miR-3197, hsa-miR-4329, hsa-miR-103a-3p, hsa-miR-548ap-3p, hsa-miR-6855-5p, hsa-miR-4430, hsa-miR-570-5p, hsa-miR-3667-3p, hsa-miR-143-5p, hsa-miR-190a-3p,
hsa-miR-4263, hsa-miR-6730-3p, hsa-miR-6502-3p, hsa-miR-548az-5p, hsa-miR-548v, hsa-miR-9-5p, hsa-miR-5583-5p, hsa-miR-100-5p, hsa-miR-1237-3p, hsa-miR-548az-3p, hsa-miR-519a-3p, hsa-miR-602, hsa-miR-548t-5p, hsa-miR-4649-3p, hsa-miR-149-5p, hsa-miR-875-3p, hsa-miR-92a-3p, hsa-miR-1183, hsa-miR-510-5p, hsa-miR-7160-5p, hsa-miR-548e-3p, hsa-miR-2053, hsa-miR-7-5p
